taurine transport (GO:0015734)
Homo sapiens, miEAA, GO Annotations indirect mature

microRNAs (71):
hsa-miR-4717-5p, hsa-miR-186-5p, hsa-miR-3147, hsa-miR-7853-5p, hsa-miR-6767-3p, hsa-miR-143-5p, hsa-miR-4649-5p, hsa-miR-423-5p, hsa-miR-18a-5p, hsa-miR-335-5p, hsa-miR-4709-5p, hsa-miR-5197-5p, hsa-miR-23a-3p, hsa-miR-15a-3p, hsa-miR-4789-3p, hsa-miR-6079, hsa-miR-3944-5p, hsa-miR-603, hsa-miR-105-5p, hsa-miR-181c-5p, hsa-miR-30b-5p, hsa-miR-30a-5p, hsa-miR-634, hsa-miR-26b-5p, hsa-miR-615-3p,
hsa-miR-500a-5p, hsa-miR-30e-5p, hsa-miR-4259, hsa-miR-4499, hsa-miR-134-5p, hsa-miR-27b-5p, hsa-miR-454-3p, hsa-miR-3941, hsa-miR-96-5p, hsa-miR-181b-5p, hsa-miR-943, hsa-miR-4719, hsa-miR-381-5p, hsa-miR-421, hsa-miR-4530, hsa-miR-1295b-3p, hsa-miR-181a-5p, hsa-miR-4538, hsa-miR-6825-5p, hsa-miR-4453, hsa-miR-203b-3p, hsa-miR-181d-5p, hsa-miR-219a-1-3p, hsa-miR-1226-3p, hsa-miR-548as-3p,
hsa-miR-8485, hsa-miR-6857-3p, hsa-miR-30c-5p, hsa-miR-6729-5p, hsa-miR-30d-5p, hsa-miR-151a-3p, hsa-miR-571, hsa-miR-6507-5p, hsa-miR-362-3p, hsa-miR-5704, hsa-miR-4756-3p, hsa-miR-922, hsa-miR-1-3p, hsa-miR-1228-5p, hsa-miR-3671, hsa-miR-329-3p, hsa-miR-3118, hsa-miR-375-3p, hsa-miR-6872-3p, hsa-miR-767-5p, hsa-miR-607
